Organism: Homo sapiens
Source: Harmonizome dataset GWASdb SNP-Phenotype Associations
Set type: phenotype
Association: gene-phenotype associations by manual GWAS curation
Measurement: genetic association by data aggregation from genome-wide association and other genetic association studies

Genes (36):
- UMOD (uromodulin)
- ADAM23 (ADAM metallopeptidase domain 23)
- PCNT (pericentrin)
- HSPA4L (heat shock protein family A (Hsp70) member 4 like)
- FGD4 (FYVE, RhoGEF and PH domain containing 4)
- DNAH7 (dynein axonemal heavy chain 7)
- SLC35F3 (solute carrier family 35 member F3)
- TTC21A (tetratricopeptide repeat domain 21A)
- MED27 (mediator complex subunit 27)
- P3H2 (prolyl 3-hydroxylase 2)
- ZDHHC21 (zDHHC palmitoyltransferase 21)
- CLYBL (citramalyl-CoA lyase)
- SLC14A2 (solute carrier family 14 member 2)
- CD48 (CD48 molecule)
- HIVEP2 (HIVEP zinc finger 2)
- HPS1 (HPS1 biogenesis of lysosomal organelles complex 3 subunit 1)
- SMIM23 (small integral membrane protein 23)
- PRKCH (protein kinase C eta)
- EPAS1 (endothelial PAS domain protein 1)
- DLG2 (discs large MAGUK scaffold protein 2)
- PHACTR1 (phosphatase and actin regulator 1)
- FAM110B (family with sequence similarity 110 member B)
- AHCYL2 (adenosylhomocysteinase like 2)
- EPS15L1 (epidermal growth factor receptor pathway substrate 15 like 1)
- LRRC4C (leucine rich repeat containing 4C)
- RPH3A (rabphilin 3A)
- HACE1 (HECT domain and ankyrin repeat containing E3 ubiquitin protein ligase 1)
- TMEM196 (transmembrane protein 196)
- NPSR1 (neuropeptide S receptor 1)
- CST9 (cystatin 9)
- NFE2 (nuclear factor, erythroid 2)
- PVT1 (Pvt1 oncogene)
- LOC100132891
- ZMIZ1 (zinc finger MIZ-type containing 1)
- BID (BH3 interacting domain death agonist)
- TMPO (thymopoietin)

Set: renal insufficiency
Link: http://jjwanglab.org/gwasdb/gwasdb2/gwasdb2/go_trait/HP:0000083
